# retinoic acid-responsive element binding

Organism: Gallus gallus
Source: Gene Ontology annotations
Aspect: molecular function
Evidence codes: IBA biological aspect of ancestor; IEA electronic annotation; NAS non-traceable author statement

Binding to a retinoic acid-responsive element, a variable direct repeat of the sequence PuGGTCA spaced by five nucleotides (DR5) found in the promoters of retinoic acid-responsive genes, to which retinoic acid receptors bind.

Genes annotated directly (4):
- RARA (retinoic acid receptor alpha): enables, IEA
- RXRA (retinoid X receptor alpha): enables, IBA; IEA
- RXRG (retinoid X receptor gamma): enables, IBA
- ZNF536 (zinc finger protein 536): enables, IEA

Complexes and other annotated entities (1):
- RXRalpha-TRalpha nuclear hormone receptor complex: enables, NAS PMID:1310350

Identifier: GO:0044323
Synonyms: RARE binding
Parent terms: is a RNA polymerase II cis-regulatory region sequence-specific DNA binding
